# Sema4D induced cell migration and growth-cone collapse

Organism: Homo sapiens
Source: miEAA, miRPathDB Reactome mature

microRNAs (15):
hsa-miR-1233-5p, hsa-miR-128-1-5p, hsa-miR-128-2-5p, hsa-miR-133a-5p, hsa-miR-135a-5p, hsa-miR-138-5p, hsa-miR-144-5p, hsa-miR-200b-3p, hsa-miR-223-3p, hsa-miR-3127-5p, hsa-miR-3936, hsa-miR-4506, hsa-miR-6507-5p, hsa-miR-660-5p, hsa-miR-6778-5p
